Organism: Homo sapiens
Source: Gene Ontology annotations
Aspect: biological process
Evidence codes: IMP mutant phenotype

Genes annotated directly (2):
- PPP2R1B (protein phosphatase 2 scaffold subunit Abeta): involved in, IMP PMID:21172653
- SCRIB (scribble planar cell polarity protein): involved in, IMP PMID:19041750

GO term: apoptotic process involved in morphogenesis
Any apoptotic process that contributes to the shaping of an anatomical structure.
Identifier: GO:0060561
Parent terms: is a apoptotic process involved in development; part of anatomical structure morphogenesis
